MIR222 (Homo sapiens): relations recorded in curated interaction databases

MIR222 interacts with ADARB1 (BioGRID) [PMID 28431233]; AIMP1 (BioGRID) [PMID 28431233]; AIMP2 (BioGRID) [PMID 28431233]; APEX1 (BioGRID) [PMID 28986522]; APOBEC3B (BioGRID) [PMID 28431233]; AQR (BioGRID) [PMID 28431233]; ATF1 (BioGRID) [PMID 28431233]; C1QBP (BioGRID) [PMID 28431233]; DARS1 (BioGRID) [PMID 28431233]; DDX1 (BioGRID) [PMID 28431233]; DDX21 (BioGRID) [PMID 28431233]; DDX3X (BioGRID) [PMID 28431233]; DHX36 (BioGRID) [PMID 28431233]; EDC4 (BioGRID) [PMID 28431233]; EIF2AK2 (BioGRID) [PMID 28431233]; EPRS1 (BioGRID) [PMID 28431233]; ESRP1 (BioGRID) [PMID 28431233]; FAM98A (BioGRID) [PMID 28431233]; FAM98B (BioGRID) [PMID 28431233]; FUS (BioGRID) [PMID 28431233]; G3BP2 (BioGRID) [PMID 28431233]; HNRNPA0 (BioGRID) [PMID 28431233]; HNRNPA1 (BioGRID) [PMID 28431233]; HNRNPA2B1 (BioGRID) [PMID 28431233]; HNRNPA3 (BioGRID) [PMID 28431233].
MIR222 interacts with HNRNPF (BioGRID) [PMID 28431233]; HNRNPH1 (BioGRID) [PMID 28431233]; HNRNPH2 (BioGRID) [PMID 28431233]; HNRNPH3 (BioGRID) [PMID 28431233]; HNRNPK (BioGRID) [PMID 28431233]; HNRNPL (BioGRID) [PMID 28431233]; HNRNPM (BioGRID) [PMID 28431233]; HNRNPR (BioGRID) [PMID 28431233]; IGF2BP1 (BioGRID) [PMID 28431233]; IGF2BP2 (BioGRID) [PMID 28431233]; IGF2BP3 (BioGRID) [PMID 28431233]; KNOP1 (BioGRID) [PMID 28431233]; LARP7 (BioGRID) [PMID 28431233]; LIN28A (BioGRID) [PMID 28431233]; LRPPRC (BioGRID) [PMID 28431233]; MATR3 (BioGRID) [PMID 28431233]; MSI2 (BioGRID) [PMID 28431233]; NONO (BioGRID) [PMID 28431233]; PDCD11 (BioGRID) [PMID 28431233]; PLOD1 (BioGRID) [PMID 28431233]; PRMT1 (BioGRID) [PMID 28431233]; PTBP1 (BioGRID) [PMID 28431233]; PTBP3 (BioGRID) [PMID 28431233]; PUF60 (BioGRID) [PMID 28431233]; PURA (BioGRID) [PMID 28431233].
MIR222 interacts with QARS1 (BioGRID) [PMID 28431233]; RBFOX2 (BioGRID) [PMID 28431233]; RBM14 (BioGRID) [PMID 28431233]; RBM14-RBM4 (BioGRID) [PMID 28431233]; RBM4 (BioGRID) [PMID 28431233]; RBMS2 (BioGRID) [PMID 28431233]; RTCA (BioGRID) [PMID 28431233]; RTCB (BioGRID) [PMID 28431233]; SF3B1 (BioGRID) [PMID 28431233]; SF3B2 (BioGRID) [PMID 28431233]; SF3B3 (BioGRID) [PMID 28431233]; SF3B4 (BioGRID) [PMID 28431233]; SFPQ (BioGRID) [PMID 28431233]; SPOUT1 (BioGRID) [PMID 28431233]; SUGP2 (BioGRID) [PMID 28431233]; SYNCRIP (BioGRID) [PMID 28431233]; TAF15 (BioGRID) [PMID 28431233]; TENT2 (BioGRID) [PMID 28431233]; TRA2A (BioGRID) [PMID 28431233]; TRA2B (BioGRID) [PMID 28431233]; U2SURP (BioGRID) [PMID 28431233]; UPF1 (BioGRID) [PMID 28431233]; UTP20 (BioGRID) [PMID 28431233]; YBX1 (BioGRID) [PMID 28431233]; YBX2 (BioGRID) [PMID 28431233].
MIR222 interacts with YBX3 (BioGRID) [PMID 28431233]; ZFR (BioGRID) [PMID 28431233]; ZNF346 (BioGRID) [PMID 28431233].